Relations of Homo sapiens NKX6-1 in curated interaction databases, through Pathway Commons

NKX6-1 interacts with E2F1 (BIND) [PMID 12629508]; FBXL13 (BioGRID) [PMID 29348145]; INS (BioGRID) [PMID 32457219]; RBPJ (IntAct/BioGRID) [PMID 25609649, 36129980].